GOBP_CHOLANGIOCYTE_PROLIFERATION
Mus musculus, MSigDB 2026.2.Mm, GO biological process

cholangiocyte proliferation

Exact source: GO:1990705

Members (8):
Cdc25a, Gpbar1, Hdac6, Mki67, Mtor, Notch2, Nppb, Pkhd1
